# PMC3776718 F3

Organism: Homo sapiens
Source: Enrichr library PFOCR Pathways 2023
Set type: genes read from a pathway figure of a published paper
Resource: https://pfocr.wikipathways.org/

Genes (9):
- BAD (BCL2 associated agonist of cell death)
- GRB2 (growth factor receptor bound protein 2)
- IGF1 (insulin like growth factor 1)
- IGF1R (insulin like growth factor 1 receptor)
- JAK2 (Janus kinase 2)
- NEDD4 (NEDD4 E3 ubiquitin protein ligase)
- SOCS3 (suppressor of cytokine signaling 3)
- SRF (serum response factor)
- STAT3 (signal transducer and activator of transcription 3)

Study: PMC3776718
